Phenotype: Abnormal platelet count
Species: Homo sapiens
Database: Human Phenotype Ontology gene annotations
Description: Abnormal number of platelets per volume of blood. In a healthy adult, a normal platelet count is between 150,000 and 450,000 per microliter of blood.
Identifier: HP:0011873
Parent terms: is a Abnormal platelet morphology
Child terms with annotated genes: Thrombocytopenia (436); Thrombocytosis (67)
Further genes annotated only to more specific terms: 465

Genes with this phenotype in their diseases (2):
- VIPAS39 (VPS33B interacting protein, apical-basolateral polarity regulator, spe-39 homolog): Arthrogryposis-renal dysfunction-cholestasis syndrome (ORPHA:2697, frequent)
- VPS33B (VPS33B late endosome and lysosome associated): Arthrogryposis-renal dysfunction-cholestasis syndrome (ORPHA:2697, frequent)

Genes in whose patients this phenotype was looked for and not seen (7):
- THBS2 (thrombospondin 2): Ehlers-Danlos syndrome, classic-like, 3 (OMIM:620865, 0/3)
- ITGA2B : Glanzmann thrombasthenia 1 (OMIM:273800, 0/1)
- EPB42 (erythrocyte membrane protein band 4.2): hereditary spherocytosis type 5 (OMIM:612690, 0/1)
- TBXAS1 : ghosal hematodiaphyseal dysplasia (OMIM:231095, 0/1)
- GP6 (glycoprotein VI platelet): platelet-type bleeding disorder 11 (OMIM:614201, 0/1)
- IL27RA (interleukin 27 receptor subunit alpha): Immunodeficiency 134 (Epstein-Barr virus-specific) (OMIM:621405, 0/1)
- TBXA2R (thromboxane A2 receptor): bleeding disorder, platelet-type, 13, susceptibility to (OMIM:614009, 0/1)
